Therapeutic Target Database, literature-reported target

Drugs by highest clinical status
Investigative: peptide 18 (inhibitor); furin inhibitor peptide (inhibitor)

Function: Serine endoprotease that processes various proproteins by cleavage at paired basic amino acids, recognizing the RXXX[KR]R consensus motif. Likely functions in the constitutive secretory pathway, with unique restricted distribution in both neuroendocrine and non-neuroendocrine tissues.
EC number: EC 3.4.21.-
Synonyms: Subtilisin/kexin-like protease PACE4; Subtilisin-like proprotein convertase 4; SPC4; Paired basic amino acid cleaving enzyme 4; PACE4
Gene: PCSK6
Target: Proprotein convertase subtilisin/kexin type 6 (PCSK6)
